Disease: Bardet-Biedl syndrome 8
Species: Xenopus tropicalis
Database: Alliance of Genome Resources disease annotations
Description: A Bardet-Biedl syndrome that has material basis in homozygous mutation in the TTC8 gene on chromosome 14q31.
Identifier: DOID:0110130
Synonyms: BBS8
Parent terms: is a Bardet-Biedl syndrome
Evidence codes: IEA electronic annotation

Associated genes (1):
- ttc8 (tetratricopeptide repeat domain 8): implicated via orthology, IEA based on TTC8 (Hsa), Ttc8 (Mmu)
